PALM2
Homo sapiens, miEAA, miRTarBase mature

microRNAs (76):
hsa-miR-4448, hsa-miR-6836-3p, hsa-miR-6791-3p, hsa-miR-548z, hsa-miR-4264, hsa-miR-1915-3p, hsa-miR-4704-3p, hsa-miR-6887-3p, hsa-miR-6833-3p, hsa-miR-4518, hsa-miR-6854-5p, hsa-miR-1260b, hsa-miR-7705, hsa-miR-6778-3p, hsa-miR-6809-3p, hsa-miR-4722-3p, hsa-miR-6885-3p, hsa-miR-3148, hsa-miR-3928-3p, hsa-miR-1224-3p, hsa-miR-6515-3p, hsa-miR-5193, hsa-miR-532-3p, hsa-miR-1470, hsa-miR-3934-5p,
hsa-miR-6829-3p, hsa-miR-6747-3p, hsa-miR-4726-3p, hsa-miR-4740-3p, hsa-miR-6840-3p, hsa-miR-5582-3p, hsa-miR-548bb-3p, hsa-miR-340-5p, hsa-miR-498-5p, hsa-miR-548d-3p, hsa-miR-4469, hsa-miR-548x-3p, hsa-miR-642b-5p, hsa-miR-548j-3p, hsa-miR-4716-5p, hsa-miR-302b-5p, hsa-miR-1976, hsa-miR-609, hsa-miR-764, hsa-miR-622, hsa-miR-1266-5p, hsa-miR-548aj-3p, hsa-miR-548ac, hsa-miR-3163, hsa-miR-548h-3p,
hsa-miR-4768-5p, hsa-miR-3915, hsa-miR-548aq-3p, hsa-miR-4279, hsa-miR-548ae-3p, hsa-miR-4753-3p, hsa-miR-591, hsa-miR-548ah-3p, hsa-miR-6895-3p, hsa-miR-4778-3p, hsa-miR-5089-3p, hsa-miR-1260a, hsa-miR-4667-3p, hsa-miR-642a-5p, hsa-miR-6727-3p, hsa-miR-4433b-5p, hsa-miR-6764-5p, hsa-miR-1236-3p, hsa-miR-3664-3p, hsa-miR-877-3p, hsa-miR-302d-5p, hsa-miR-4710, hsa-miR-6881-3p, hsa-miR-548am-3p, hsa-miR-149-5p,
hsa-miR-125a-3p
